GO term: Atg8-family ligase activity
Species: Aspergillus nidulans FGSC A4
Database: Gene Ontology annotations
Description: Catalysis of the covalent attachment of the ubiquitin-like protein Atg8 family modifier to phosphatidylethanolamine or phosphatidylserine on a membrane.
Identifier: GO:0019776
Synonyms: APG8 ligase activity; Atg8-like ligase activity
Parent terms: is a ubiquitin-like protein ligase activity
Aspect: molecular function
Evidence codes: IBA biological aspect of ancestor; IEA electronic annotation

Genes annotated directly (3):
- atg5: contributes to, IBA
- atg3: enables, IEA
- atg12: contributes to, IBA
